Organism: Homo sapiens
Source: Enrichr library ProteomicsDB 2020
Set type: proteins with high abundance in a cell line or tissue by mass spectrometry
Resource: https://www.proteomicsdb.org/

Genes (261):
ABL2, AFG2B, AHDC1, AHSA1, AHSG, AK1, ALDOA, ALKBH2, ANKRD39, ANKRD50, ANP32B, ANTXR2, ARHGAP31, ARHGAP39, ARL2BP, ARPC3, ARRB2, ASB6, ATRN, BCOR, BIRC2, C9orf40, CALB2, CASZ1, CBFA2T2,
CBLB, CCDC85C, CD274, CD320, CDK17, CHCHD10, CHST14, CIZ1, CLEC11A, CNOT4, CTSL, CTU1, DAPK3, DCAF16, DCTD, DDX31, DNLZ, DYNC2I2, EBAG9, EFNB2, EIF2S1, EIF2S3, EIF4EBP1, ENO2, EPC1,
EPHA2, ERCC1, ETS1, EVI5, EXOSC4, EXOSC5, FAAP100, FABP5, FAU, FBXL6, FBXO11, FBXO30, FCER1G, FOSL1, FRMD4A, FRMD6, GCAT, GCFC2, GLRX, GLRX3, GPATCH2, GPR180, GRPEL1, GSTO1, GTF2IRD1,
GTF3C5, GTPBP8, HLCS, HYPK, IFRD2, IMPDH1, ITGB1, ITGB6, ITGB8, ITPR3, JUN, KIAA1586, KLC2, LARP6, LATS1, LMTK2, LONP2, LPIN1, LYST, MANSC1, MAPK8IP3, MARS2, MAST4, MCL1, MED25,
MIMS2, MKLN1, MKRN1, MMACHC, MRPL42, MTAP, MTRF1L, MZT1, MZT2B, NDEL1, NDUFS7, NECAP1, NEK3, NSMAF, NSUN6, NTMT1, NUDC, NUDCD1, NUDT5, OLA1, OPLAH, OS9, PA2G4, PARK7, PDE12,
PDYN, PEX5, PFKFB3, PHC2, PHF21A, PHLDA1, PKMYT1, PLAU, PLAUR, PLEK2, PLXNA2, POLI, POLL, PPP1CA, PPP1R9A, PPTC7, PROCR, PSMA1, PSMB5, PSMC1, PSMC2, PSMC5, PSMD2, PTRH1, PUS7L,
PYROXD1, RAB3IP, RAD17, RAD51AP1, RANBP6, REPIN1, REST, RGL2, RIN1, RIPK2, RNF220, RPL10, RPL13, RPL22L1, RPL26, RPL28, RPL31, RPL32, RPL35, RPL36, RPL5, RPL6, RPL7A, RPL8, RPL9P8,
RPS21, RRN3, RSAD1, RSBN1L, S100A16, S100A2, SACK1H, SAPCD2, SCD5, SCRIB, SERPINE1, SESN2, SET, SH3BP5L, SHB, SHMT2, SIK2, SLC39A6, SLC52A2, SLC9A8, SMTN, SMURF2, SNAPC4, SNX14, SNX33,
SORBS3, SOWAHC, SPRY4, SREBF2, SRXN1, SSBP1, STARD13, STIP1, STXBP1, TADA1, TBP, TBX3, TGFBR1, THNSL1, TMEM123, TMEM128, TMEM161A, TMEM41B, TMT1B, TNFRSF10A, TNRC6C, TOMM34, TPCN1, TPD52L2, TRAM1,
TRERF1, TRIM44, TRMT61A, TRPC4AP, TRUB1, TSEN34, TSEN54, TSPYL1, TTC12, TTC21B, TTC4, TUFM, TXNDC17, TYW1, UAP1, UBE2J2, UGT8, UPP1, USP40, VMA21, WAC, WIPF2, WNK2, YTHDF3, YY1AP1,
ZBTB2, ZC3H3, ZEB1, ZER1, ZHX1, ZNF24, ZNF579, ZNF629, ZNF768, ZNF770, ZYX

Set: Colon RKO BTO:0001890 RKO CRC65
